Relations of Homo sapiens CFB in curated interaction databases, through Pathway Commons

CFB interacts with ADGRG2 (HPRD) [PMID 15174051]; ADRA1B (HPRD) [PMID 15174051]; AGA (HPRD) [PMID 15174051]; AGPAT1 (BioGRID) [PMID 33961781]; AHSG (HPRD) [PMID 15174051]; ALB (IntAct/BioGRID/HPRD) [PMID 15174051]; AMPD3 (HPRD) [PMID 15174051]; AMY1A (BioGRID) [PMID 33961781]; AMY1B (BioGRID) [PMID 33961781]; AMY1C (BioGRID) [PMID 33961781]; AP1M1 (HPRD) [PMID 15174051]; AP4E1 (HPRD) [PMID 15174051]; APOA1 (HPRD) [PMID 15174051]; APOA2 (HPRD) [PMID 15174051]; APOA4 (HPRD) [PMID 15174051]; APOC1 (HPRD) [PMID 15174051]; APOC2 (HPRD) [PMID 15174051]; APOC3 (HPRD) [PMID 15174051]; APOE (HPRD) [PMID 15174051]; ATM (HPRD) [PMID 15174051]; BBC3 (HPRD) [PMID 15174051]; C3 (IntAct/DIP/BioGRID/HPRD) [PMID 10610782, 11367533, 17051160, 19255449]; C4A (HPRD) [PMID 11341920]; C4B (HPRD) [PMID 11341920]; C4B_2 (HPRD) [PMID 11341920].
CFB interacts with CABLES1 (HPRD) [PMID 15174051]; CALR (BioGRID) [PMID 33961781]; CAMTA1 (HPRD) [PMID 15174051]; CCR1 (BioGRID) [PMID 33961781]; CDC45 (HPRD) [PMID 15174051]; CDCP1 (HPRD) [PMID 15174051]; CEP44 (HPRD) [PMID 15174051]; CFD (HPRD) [PMID 15174051]; CFH (HPRD) [PMID 15174051, 17051160]; CFP (BioGRID/HPRD) [PMID 3140783, 10861231, 17051160]; CHKB (HPRD) [PMID 15174051]; CLCA2 (HPRD) [PMID 15174051]; CNOT1 (HPRD) [PMID 15174051]; CR1 (HPRD) [PMID 17051160]; CR2 (HPRD) [PMID 17051160]; CRB1 (HPRD) [PMID 15174051]; CROT (HPRD) [PMID 15174051]; CST3 (HPRD) [PMID 15174051]; CST4 (BioGRID) [PMID 33961781]; CTSL (HPRD) [PMID 15174051]; DCD (HPRD) [PMID 15174051]; DDX19B (IntAct/BioGRID) [PMID 26186194, 28514442]; DERL1 (HPRD) [PMID 15174051]; DGKG (HPRD) [PMID 15174051]; DICER1 (HPRD) [PMID 15174051].
CFB interacts with DMD (HPRD) [PMID 15174051]; EPHA4 (BioGRID) [PMID 33961781]; F2 (HPRD) [PMID 15174051]; F7 (HPRD) [PMID 15174051]; FGA (HPRD) [PMID 15174051]; FN1 (BioGRID/HPRD) [PMID 15174051, 23750785]; FOXO1 (BioGRID) [PMID 36964488]; GABBR1 (HPRD) [PMID 15174051]; GARIN5B (HPRD) [PMID 15174051]; GCN1 (HPRD) [PMID 15174051]; GDPD1 (IntAct/BioGRID) [PMID 26186194, 28514442, 33961781]; GFAP (HPRD) [PMID 15174051]; GJC2 (HPRD) [PMID 15174051]; GNG8 (BioGRID) [PMID 33961781]; GRAP2 (HPRD) [PMID 15174051]; GRB14 (BioGRID) [PMID 33961781]; GSN (HPRD) [PMID 15174051]; H1-1 (IntAct/BioGRID) [PMID 30021884]; HNF4A (BIND) [PMID 14988562]; HP (HPRD) [PMID 15174051]; HPX (HPRD) [PMID 15174051]; HSP90AA1 (BioGRID) [PMID 31273033]; HSPA5 (BioGRID) [PMID 33961781]; HTRA4 (IntAct/BioGRID) [PMID 31470122]; IGDCC4 (HPRD) [PMID 15174051].
CFB interacts with IGHG1 (HPRD) [PMID 15174051]; IGKC (HPRD) [PMID 15174051]; ITGA2 (HPRD) [PMID 15174051]; ITGB5 (HPRD) [PMID 15174051]; ITIH1 (HPRD) [PMID 15174051]; JARID2 (HPRD) [PMID 15174051]; KCNMA1 (HPRD) [PMID 15174051]; KLK10 (BioGRID) [PMID 33961781]; KLK3 (HPRD) [PMID 15174051]; KRT1 (HPRD) [PMID 15174051]; KRT10 (HPRD) [PMID 15174051]; KRT13 (HPRD) [PMID 15174051]; KRT14 (HPRD) [PMID 15174051]; KRT16 (HPRD) [PMID 15174051]; KRT5 (HPRD) [PMID 15174051]; KRT6A (HPRD) [PMID 15174051]; KRT6B (HPRD) [PMID 15174051]; KRT9 (HPRD) [PMID 15174051]; LAMC3 (BioGRID) [PMID 21988832]; LAMTOR5 (BioGRID) [PMID 23241634]; LAT (HPRD) [PMID 15174051]; LDB3 (HPRD) [PMID 15174051]; MATN2 (BioGRID) [PMID 33961781]; MIA2 (HPRD) [PMID 15174051]; MYL4 (HPRD) [PMID 15174051].
CFB interacts with NCOA3 (HPRD) [PMID 15174051]; NLRC4 (HPRD) [PMID 15174051]; NME2 (IntAct/BioGRID) [PMID 28514442]; NPC2 (IntAct/BioGRID) [PMID 28514442, 33961781]; NPHS1 (HPRD) [PMID 15174051]; OAF (IntAct/BioGRID) [PMID 28514442]; OBSL1 (HPRD) [PMID 15174051]; ONECUT1 (BIND) [PMID 14988562]; OR2T6 (HPRD) [PMID 15174051]; OR3A2 (HPRD) [PMID 15174051]; OR8D2 (HPRD) [PMID 15174051]; PALB2 (HPRD) [PMID 15174051]; PCDH1 (HPRD) [PMID 15174051]; PCED1B (HPRD) [PMID 15174051]; PDE4B (HPRD) [PMID 15174051]; PDZRN4 (HPRD) [PMID 15174051]; PEG3 (HPRD) [PMID 15174051]; PF4V1 (HPRD) [PMID 15174051]; PHF11 (BioGRID) [PMID 33961781]; PLA2G4F (HPRD) [PMID 15174051]; PLAG1 (HPRD) [PMID 15174051]; POU6F2 (HPRD) [PMID 15174051]; PPBP (HPRD) [PMID 15174051]; PRG4 (HPRD) [PMID 15174051]; PRSS3 (HPRD) [PMID 15174051].
CFB interacts with QTRT2 (HPRD) [PMID 15174051]; RANBP2 (HPRD) [PMID 15174051]; RANBP3 (HPRD) [PMID 15174051]; RESF1 (HPRD) [PMID 15174051]; RLF (HPRD) [PMID 15174051]; RPA2 (BioGRID) [PMID 21988832]; RSPRY1 (IntAct/BioGRID) [PMID 28514442, 33961781]; RYR2 (HPRD) [PMID 15174051]; SACS (HPRD) [PMID 15174051]; SARAF (BioGRID) [PMID 33961781]; SCAF1 (HPRD) [PMID 15174051]; SCN5A (HPRD) [PMID 15174051]; SEC61B (HPRD) [PMID 15174051]; SEMA6C (HPRD) [PMID 15174051]; SERPING1 (HPRD) [PMID 15174051]; SETX (HPRD) [PMID 15174051]; SGO2 (HPRD) [PMID 15174051]; SH3BP5 (HPRD) [PMID 15174051]; SLA2 (HPRD) [PMID 15174051]; SLC1A5 (HPRD) [PMID 15174051]; SLC25A13 (HPRD) [PMID 15174051]; SLC9A8 (HPRD) [PMID 15174051]; SORBS3 (HPRD) [PMID 15174051]; SOX2 (BioGRID) [PMID 34732716]; SPAST (HPRD) [PMID 15174051].
CFB interacts with SPATA31A7 (HPRD) [PMID 15174051]; SSUH2 (BioGRID) [PMID 33961781]; ST13 (HPRD) [PMID 15174051]; TATDN1 (BioGRID) [PMID 35831314]; THRAP3 (HPRD) [PMID 15174051]; TIAM1 (HPRD) [PMID 15174051]; TLN2 (HPRD) [PMID 15174051]; TMEM115 (HPRD) [PMID 15174051]; TRAPPC11 (HPRD) [PMID 15174051]; TSC22D1 (HPRD) [PMID 15174051]; TTN (HPRD) [PMID 15174051]; TTPAL (HPRD) [PMID 15174051]; TTR (HPRD) [PMID 15174051]; TUBB3 (BioGRID) [PMID 33961781]; TUBB8 (BioGRID) [PMID 33961781]; UBE2U (BioGRID) [PMID 33961781]; WDR13 (BioGRID) [PMID 35831314]; ZG16B (BioGRID) [PMID 33961781]; ZNF232 (HPRD) [PMID 15174051]; ZNF292 (HPRD) [PMID 15174051]; ZRANB1 (BioGRID) [PMID 35944360].